Phenotype: increased prolactin level
Species: Mus musculus
Database: Mouse Genome Informatics, Mammalian Phenotype annotations of single-gene genotypes
Description: greater than expected concentration of the hormone that stimulates milk secretion
Identifier: MP:0005139
Synonyms: increased galactopoietic hormone level; increased lactation hormone level; increased lactogenic hormone level; increased lactotropin level; increased mammotropic factor level; increased mammotropic hormone level
Parent terms: is a abnormal prolactin level; is a increased pituitary hormone level
Child terms with annotated genes: increased circulating prolactin level (8)

Genes whose perturbation gives this phenotype (1):
- Mark2 (MAP/microtubule affinity regulating kinase 2): Mark2<Gt(pSABetageo)38Bss>/Mark2<Gt(pSABetageo)38Bss> PMID:10491259

Further genes annotated to more specific terms (8):
Cyp19a1, Drd2, Pgr, Prlr, Gabbr1, Nos2, Lama2, Ghr
